# Arp2/3 protein complex

Organism: Macaca mulatta
Source: Gene Ontology annotations
Aspect: cellular component
Evidence codes: IBA biological aspect of ancestor; IEA electronic annotation

A stable protein complex that contains two actin-related proteins, Arp2 and Arp3, and five novel proteins (ARPC1-5), and functions in the nucleation of branched actin filaments.

Genes annotated directly (4):
- ACTR2 (actin related protein 2): part of, IEA; IBA
- ACTR3B (actin related protein 3B): part of, IBA
- ARPC1A (actin related protein 2/3 complex subunit 1A): part of, IEA; IBA
- ARPC5L (actin related protein 2/3 complex subunit 5 like): part of, IEA; IBA

Genes annotated directly: part of, IEA (4):
- ARPC1B (actin related protein 2/3 complex subunit 1B)
- ARPC4 (actin related protein 2/3 complex subunit 4)
- ARPC5 (actin related protein 2/3 complex subunit 5)
- TTLL3 (tubulin tyrosine ligase like 3)

Genes annotated directly: part of, IBA; IEA (4):
- ARPC2 (actin related protein 2/3 complex subunit 2)
- A0A1D5QYU5
- ACTR3 (actin related protein 3)
- ARPC3 (actin related protein 2/3 complex subunit 3)

Identifier: GO:0005885
Parent terms: is a protein-containing complex; part of actin cytoskeleton
